arp2/3 protein complex
Homo sapiens, Harmonizome dataset GO Cellular Component Annotations 2015

A stable protein complex that contains two actin-related proteins, Arp2 and Arp3, and five novel proteins (ARPC1-5), and functions in the nucleation of branched actin filaments. (Gene Ontology, GO_0005885)

Link: http://amigo.geneontology.org/amigo/term/GO:0005885
Set type: cellular component

Genes (10):
ACTR3, ACTR3B, ARPC3, ACTR3C, ARPC1B, ARPC2, ACTR2, ARPC5L, ARPC1A, ARPC5
